Hypoautofluorescent macular lesion
Homo sapiens, Human Phenotype Ontology gene annotations

Decreased amount of autofluorescence in the macula as ascertained by fundus autofluorescence imaging.

Identifier: HP:0030632
Synonyms: Hypo-autofluorescent macular lesion
Parent terms: is a Hypoautofluorescent retinal lesion

Genes with this phenotype in their diseases (5):
- UBAP1L (ubiquitin associated protein 1 like): Zeitz-Han retinal dystrophy (OMIM:621558, 1/1)
- CFH (complement factor H): Autosomal dominant drusen (ORPHA:75376, frequent)
- RPGR (retinitis pigmentosa GTPase regulator): X-linked cone-rod dystrophy 1 (OMIM:304020)
- CFI (complement factor I): Autosomal dominant drusen (ORPHA:75376, frequent)
- EFEMP1 (EGF-like fibulin extracellular matrix protein 1): Autosomal dominant drusen (ORPHA:75376, frequent)
